FKBP7
Homo sapiens, miEAA, miRTarBase mature

microRNAs (3):
- hsa-miR-181a-5p
- hsa-miR-335-5p
- hsa-miR-93-5p
